GO term: cholesterol homeostasis
Species: Candidozyma auris
Database: Gene Ontology annotations
Description: Any process involved in the maintenance of an internal steady state of cholesterol within an organism or cell.
Identifier: GO:0042632
Parent terms: is a sterol homeostasis
Aspect: biological process
Evidence codes: IEA electronic annotation

Genes annotated directly (1):
- B9J08_003344: acts upstream of or within, IEA
